Organism: Homo sapiens
Source: miEAA, NPInter mature

microRNAs (14):
hsa-miR-1262 hsa-miR-708-3p hsa-miR-873-5p hsa-miR-3176 hsa-miR-3139 hsa-miR-661 hsa-miR-3153 hsa-miR-452-3p hsa-miR-4257 hsa-miR-29a-3p hsa-miR-3065-3p hsa-miR-194-3p hsa-miR-28-3p hsa-miR-1257

microRNA set: DHRS4L2
